GO term: A band
Species: Danio rerio
Database: Gene Ontology annotations
Description: The dark-staining region of a sarcomere, in which myosin thick filaments are present; the center is traversed by the paler H zone, which in turn contains the M line.
Identifier: GO:0031672
Synonyms: A disc; anisotropic disc; Q disc; transverse disc
Parent terms: is a cellular anatomical structure; part of sarcomere
Child terms with annotated genes: M band (17); H zone (1)
Aspect: cellular component
Evidence codes: IBA biological aspect of ancestor; IEA electronic annotation; ISS sequence or structural similarity

Genes annotated directly (1):
- ppp1r12a (protein phosphatase 1, regulatory subunit 12A): is active in, IBA | located in, ISS

Genes annotated directly: located in, IEA (4):
klhl40a klhl40b lmod3 unc45b

Further genes annotated to more specific terms (17):
dst, klhl41a, klhl41b, lmod1a, lmod2a, lmod2b, lrrc39, mybpc2a, mybpc2b, mybpha, myom1a, myom1b, myom2a, smyd1a, sptbn1, sptbn4b, ttn.1
